Organism: Drosophila melanogaster
Source: FlyEnrichr library GO Biological Process 2018
Set type: genes annotated to a Gene Ontology biological process

Genes (12):
- Blimp-1 (Blimp-1)
- br (broad)
- Crz (Corazonin)
- CrzR (Corazonin receptor)
- Drat (Death resistor Adh domain containing target)
- Lpt (Lost PHDs of trr)
- MED27 (Mediator complex subunit 27)
- Nup98-96 (Nucleoporin 98-96kD)
- Sgs3 (Salivary gland secretion 3)
- slpr (slipper)
- usp (ultraspiracle)
- Utx (Utx histone demethylase)

Gene set: cellular response to alcohol (GO:0097306)
